Organism: Homo sapiens
Source: Harmonizome dataset HuGE Navigator Gene-Phenotype Associations
Set type: phenotype
Association: gene-phenotype associations by automated GWAS curation
Measurement: genetic association by text-mining

Genes (9):
F7, IL10, F2, NRG1, IL6, F5, F13A1, TNF, ACE

Gene list: Leukomalacia, Periventricular
